# vesicle uncoating

Organism: Bos taurus
Source: Gene Ontology annotations
Aspect: biological process
Evidence codes: IEA electronic annotation

The disaggregation of a vesicle coat into its constituent components, resulting in removal of the protein coat from a transport vesicle. Uncoating occurs after vesicle budding and can be coupled to vesicle docking and fusion with the target membrane.

Genes annotated directly (1):
- VPS4A (vacuolar protein sorting 4 homolog A): involved in, IEA

Further genes annotated to more specific terms (6):
- CLTA (clathrin light chain A)
- CLTB (clathrin light chain B)
- CLTC (clathrin heavy chain)
- DNAJC6 (DnaJ heat shock protein family (Hsp40) member C6)
- GAK (cyclin G associated kinase)
- HSPA8 (heat shock protein family A (Hsp70) member 8)

Identifier: GO:0072319
Synonyms: vesicle coat disassembly
Parent terms: is a protein-containing complex disassembly; part of vesicle-mediated transport
Child terms with annotated genes: clathrin coat disassembly (6)
